Organism: Mus musculus
Source: Mouse Genome Informatics, Mammalian Phenotype annotations of single-gene genotypes

Genes whose perturbation gives this phenotype (25):
- Oprl1 (opioid receptor-like 1): Oprl1<tm1Hta>/Oprl1<tm1Hta> PMID:16519664
- Crip2 (cysteine rich protein 2): Crip2<tm1.1Acsc>/Crip2<tm1.1Acsc> PMID:18256252
- Scn10a (sodium channel, voltage-gated, type X, alpha): Scn10a<tm1Jwo>/Scn10a<tm1Jwo> PMID:10448219
- Scn9a (sodium channel, voltage-gated, type IX, alpha): Scn9a<tm1Dgen>/Scn9a<tm1Dgen> PMID:25188265
- Bdkrb1 (bradykinin receptor, beta 1): Bdkrb1<tm1Bdr>/Bdkrb1<tm1Bdr> PMID:10859349
- Col1a1 (collagen, type I, alpha 1): Col1a1<M1Jrt>/Col1a1<+> PMID:26277094
- Trpa1 (transient receptor potential cation channel, subfamily A, member 1): Trpa1<tm1Jul>/Trpa1<+> PMID:16564016
- Asic3 (acid-sensing ion channel 3): Asic3<tm1Pig>/Asic3<tm1Pig> PMID:12060708; Asic3<tm1Wsh>/Asic3<tm1Wsh> PMID:17553498
- Phf24 (PHD finger protein 24): Phf24<tm1.2(HBEGF)Azmo>/Phf24<tm1.2(HBEGF)Azmo> PMID:25242222
- Stoml3 (stomatin (Epb7.2)-like 3): Stoml3<tm1Glwn>/Stoml3<tm1Glwn> PMID:17167420
- Avil (advillin): Avil<tm2(cre)Fawa>/Avil<tm2(cre)Fawa> PMID:30126982
- Hdc (histidine decarboxylase): Hdc<tm1Nagy>/Hdc<tm1Nagy> PMID:16212954
- Pstpip2 (proline-serine-threonine phosphatase-interacting protein 2): Pstpip2<m1Bcs>/Pstpip2<m1Bcs> PMID:22646813
- Tafa4 (TAFA chemokine like family member 4): Tafa4<tm1.1Azmo>/Tafa4<tm1.1Azmo> PMID:24139797
- Prlhr (prolactin releasing hormone receptor): Prlhr<tm1Map>/Prlhr<tm1Map> PMID:16299503
- tmgc38: tmgc38/tmgc38
- Gabrr1 (gamma-aminobutyric acid type A receptor subunit rho 1): Gabrr1<tm1Llu>/Gabrr1<tm1Llu> PMID:12970343
- Trpv1 (transient receptor potential cation channel, subfamily V, member 1): Trpv1<tm1Jul>/Trpv1<tm1Jul> PMID:17553498
- Caskin1 (CASK interacting protein 1): Caskin1<tm1.1Tayk>/Caskin1<tm1.1Tayk> PMID:30359304
- Pnoc (prepronociceptin): Pnoc<tm1Rkr>/Pnoc<tm1Rkr> PMID:16519664
- Trpv4 (transient receptor potential cation channel, subfamily V, member 4): Trpv4<tm1Rck>/Trpv4<tm1Rck> PMID:14581612
- Kcnt1 (potassium channel, subfamily T, member 1): Kcnt1<tm1.2Acsc>/Kcnt1<tm1.2Acsc> PMID:25609627
- Mmp24 (matrix metallopeptidase 24): Mmp24<tm1Ski>/Mmp24<tm1Ski> PMID:14741353
- Il6 (interleukin 6): Il6<tm1Poli>/Il6<tm1Poli> PMID:10215902
- Scn11a (sodium channel, voltage-gated, type XI, alpha): Scn11a<tm1Lex>/Scn11a<tm1Lex> PMID:19931571

Further genes annotated to more specific terms (13):
- Stmn2 (stathmin-like 2)
- Zfhx2 (zinc finger homeobox 2)
- Cd200l2 (CD200 molecule like 2)
- Gabrg1 (gamma-aminobutyric acid type A receptor subunit gamma 1)
- Atpsckmt (ATP synthase C subunit lysine N-methyltransferase)
- Mmp16 (matrix metallopeptidase 16)
- Rab7 (RAB7, member RAS oncogene family)
- Tecpr2 (tectonin beta-propeller repeat containing 2)
- Lpcat2 (lysophosphatidylcholine acyltransferase 2)
- Usp14 (ubiquitin specific peptidase 14)
- Ntn3 (netrin 3)
- Gria1 (glutamate receptor, ionotropic, AMPA1 (alpha 1))
- Cd200r1 (CD200 receptor 1)

Phenotype: abnormal mechanical nociception
abnormal capability to sense pain elicited by mechanical stimulation
Identifier: MP:0002734
Synonyms: mechanical nociception abnormalities
Parent terms: is a abnormal touch/nociception
Child terms with annotated genes: decreased mechanical nociceptive threshold (6); increased mechanical nociceptive threshold (8)
